Organism: Homo sapiens
Source: Enrichr library OMIM Expanded
Set type: genes associated with a disease
Resource: http://www.omim.org/downloads

Genes (84):
ARHGEF4, HNF4A, CGA, FBLN5, CTBP1, AHR, IQGAP1, LOX, VIPR1, CREB1, DRD1, HNF1A, JAK1, MEN1, PTK2, AIP, BUB1, HMGA2, JAK2, KPNA2, CRHR1, TSHB, GIPC1, GNAI2, LAMB1,
NHERF1, EGFR, ADCY5, GNAQ, GNAS, SMAD1, HNF1B, ADRB2, CSNK2A1, APC, CREBBP, PPARA, ATP7A, DRD2, RELA, NCOR2, HDAC2, PPP2CA, POU2F1, PTGIR, ADCY1, FUS, CSNK2A2, AXIN2, PTPRK,
CDX2, PLAG1, ADCY2, STAT3, LHCGR, IGF1R, CEBPA, PRKACA, THRA, ADORA2A, CXCR2, RGS18, PIK3R1, OPRD1, PTPRU, NFKB1, CCND1, ARNT, EFEMP2, TSHR, CAV1, GTF2B, AKAP13, CAV3, HSP90AA1,
FOS, CDK1, EP300, PTPN13, NR2F1, CTNNB1, TFAP2A, LHB, ELN

Set: cutis laxa
